Organism: Saccharomyces cerevisiae S288C
Source: Gene Ontology annotations
Aspect: biological process
Evidence codes: IDA direct assay; IMP mutant phenotype

Genes annotated directly (3):
- HSP30 (Hsp30p): involved in, IMP PMID:9250391
- INH1 (ATPase inhibitor): involved in, IDA PMID:12809520
- STF1 (ATPase-binding protein): involved in, IDA PMID:12809520

GO term: negative regulation of ATP-dependent activity
Any process that stops or reduces the rate of an ATP-dependent activity.
Identifier: GO:0032780
Synonyms: down regulation of ATPase activity; down-regulation of ATPase activity; downregulation of ATPase activity; negative regulation of adenosinetriphosphatase activity; negative regulation of ATPase activity
Parent terms: is a regulation of ATP-dependent activity; is a negative regulation of molecular function
